Set: PMC4941270-oncotarget-07-15690-s002.xls-up-regulated-Gene Symbol
Species: Homo sapiens
Database: Enrichr library Rummagene signatures
Study: PMC4941270
Set type: gene sets mined from supplementary tables of open-access papers
Resource: https://rummagene.com/

Labelled up (83):
SIGLEC15 COL3A1 TNC NKX3-2 CYB5R2 TNS1 FGF5 RCAN2 F13A1 PCSK9 RBM24 ZDHHC17 LIMCH1 ODF2L NCAPG COL1A1 AMIGO2 H2AC8 ARHGAP11A ADTRP FBLIM1 MIS18BP1 WNT7B CAP2 TMPO
COL1A2 IGFBP7 KISS1 DOCK2 EZH2 MAPK14 CDC20 AJUBA RBP1 PTPRN2 GNGT2 MLLT11 JUN FMR1 CD24 OLFML2B MUC15 H2AC4 MAGEC2 LCTL TAGLN SPARC MYH15 VASH2 NRXN3
NEDD9 CDS1 DOP1B NOX4 KCNJ15 NREP ANO3 KIF20A SGO2 KIF14 MAF ARHGAP26 LYZ LMNB1 TIE1 RTKN2 HSD11B1 RGS4 NEK2 DEPDC1B PLAU MKI67 LSP1 BIRC5 CENPA
GALNT14 EDIL3 INAVA ST6GALNAC5 XDH TLCD4 CDH5 IGF2BP1
